Organism: Arabidopsis thaliana
Source: Gene Ontology annotations
Aspect: biological process
Evidence codes: IEA electronic annotation; IMP mutant phenotype; TAS traceable author statement

Genes annotated directly (19):
- AT5G20610 (EEIG1/EHBP1 protein amino-terminal domain protein): involved in, IMP PMID:26324877
- ATM1 (myosin 1): acts upstream of or within, TAS PMID:11516337 | involved in, IEA
- ATM2 (myosin 2): acts upstream of or within, TAS PMID:11516337 | involved in, IEA
- MYA1 (myosin 1): acts upstream of or within, TAS PMID:11516337 | involved in, IEA
- MYA2 (myosin 2): acts upstream of or within, TAS PMID:11516337 | involved in, IEA
- PMI1 (plastid movement impaired1): involved in, IMP PMID:26324877
- VIIIA (P-loop containing nucleoside triphosphate hydrolases superfamily protein): acts upstream of or within, TAS PMID:11516337 | involved in, IEA
- VIIIB (P-loop containing nucleoside triphosphate hydrolases superfamily protein): acts upstream of or within, TAS PMID:11516337 | involved in, IEA
- XI-I (myosin): acts upstream of or within, TAS PMID:11516337 | involved in, IEA
- XIA (myosin XI A): acts upstream of or within, TAS PMID:11516337 | involved in, IEA
- XIB (myosin XI B): acts upstream of or within, TAS PMID:11516337 | involved in, IEA
- XIC (Myosin family protein with Dil domain-containing protein): acts upstream of or within, TAS PMID:11516337 | involved in, IEA
- XID (myosin XI D): acts upstream of or within, TAS PMID:11516337 | involved in, IEA
- XIE (Myosin family protein with Dil domain-containing protein): acts upstream of or within, TAS PMID:11516337 | involved in, IEA
- XIF (myosin-like protein XIF): acts upstream of or within, TAS PMID:11516337 | involved in, IEA
- XIG (myosin-like protein XIG): acts upstream of or within, TAS PMID:11516337 | involved in, IEA
- XIH (Myosin family protein with Dil domain-containing protein): acts upstream of or within, TAS PMID:11516337 | involved in, IEA
- XIJ (P-loop containing nucleoside triphosphate hydrolases superfamily protein): acts upstream of or within, TAS PMID:11516337 | involved in, IEA
- XIK (myosin family protein with Dil): acts upstream of or within, TAS PMID:11516337 | involved in, IEA

Further genes annotated to more specific terms (2):
- KAC1
- KAC2

GO term: actin filament-based movement
Movement of organelles or other particles along actin filaments, or sliding of actin filaments past each other, mediated by motor proteins.
Identifier: GO:0030048
Parent terms: is a actin filament-based process
Child terms with annotated genes: nuclear migration along microfilament (4)
